Organism: Homo sapiens
Source: miEAA, NPInter precursor

microRNAs (3):
hsa-mir-29c, hsa-mir-216b, hsa-mir-222

microRNA set: ALG3
